Organism: Mus musculus
Source: miEAA, GO Annotations indirect mature

microRNAs (26):
mmu-miR-875-3p mmu-miR-1199-5p mmu-miR-5108 mmu-miR-1192 mmu-miR-665-3p mmu-miR-709 mmu-miR-10a-5p mmu-miR-3105-5p mmu-miR-298-5p mmu-miR-10b-5p mmu-miR-495-3p mmu-miR-1195 mmu-miR-759 mmu-miR-1934-5p mmu-miR-339-5p mmu-miR-804 mmu-miR-362-5p mmu-miR-875-5p mmu-miR-24-3p mmu-miR-5135 mmu-miR-139-5p mmu-miR-3089-5p mmu-miR-706 mmu-miR-149-5p mmu-miR-3082-5p
mmu-let-7b-5p

microRNA set: dipeptide transmembrane transporter activity (GO:0071916)
